Organism: Homo sapiens
Source: PTMsigDB
Category: kinase substrate sites curated by PhosphoSitePlus

Substrates and sites (15):
- RBL2 (RB transcriptional corepressor like 2): S659
- KIF20A (kinesin family member 20A): S754; S683; S883; S240; S244
- ACD (ACD shelterin complex subunit and telomerase recruitment factor): S169
- NUP98 (nucleoporin 98 and 96 precursor): S591; S822
- CDK7 (cyclin dependent kinase 7): S161
- GRIN1 (glutamate ionotropic receptor NMDA type subunit 1): S890
- RPS6KB1 (ribosomal protein S6 kinase B1): T412; S403; S53
- EML4 (EMAP like 4): S144
- SGK1 (serum/glucocorticoid regulated kinase 1): S377; S422
- P0DMV8: T66
- STAT3 (signal transducer and activator of transcription 3): S727; Y705
- PSMD2 (proteasome 26S subunit ubiquitin receptor, non-ATPase 2): S361
- KIF11 (kinesin family member 11): S1033
- DDR1 (discoidin domain receptor tyrosine kinase 1): S788
- BSG (basigin (Ok blood group)): S252

Kinase: NEK6 (NIMA related kinase 6)
